increased rhombomere 3 size
Mus musculus, Mouse Genome Informatics, Mammalian Phenotype annotations of single-gene genotypes

increased size of the third transiently divided segment of the developing rhombencephalon; rhombomeres are lineage restricted, express different genes from one another, and adopt different developmental fates; rhombomeres are numbered in caudal to rostral order

Identifier: MP:0012794
Synonyms: enlarged rhombomere 3
Parent terms: is a abnormal rhombomere 3 morphology

Genes whose perturbation gives this phenotype (1):
- Hoxa1 (homeobox A1): Hoxa1<tm1Rez>/Hoxa1<tm1Rez> PMID:15367676
